Organism: Mus musculus
Source: miEAA, GO Annotations indirect mature

microRNAs (14):
- mmu-miR-1198-5p
- mmu-miR-466d-5p
- mmu-miR-466k
- mmu-miR-466p-5p
- mmu-miR-511-3p
- mmu-miR-466a-5p
- mmu-miR-297a-5p
- mmu-miR-466i-5p
- mmu-miR-1187
- mmu-miR-466e-5p
- mmu-miR-297b-5p
- mmu-miR-881-3p
- mmu-miR-297c-5p
- mmu-miR-466l-5p

microRNA set: glutaminyl-tRNAGln biosynthesis via transamidation (GO:0070681)
